keratan sulfate proteoglycan catabolic process
Xenopus laevis, Gene Ontology annotations

The chemical reactions and pathways resulting in the breakdown of keratan sulfate proteoglycans, which consist of a core protein linked to a keratan sulfate glycosaminoglycan. The keratan sulfate chain is composed of the repeating disaccharide unit beta-(1,4)-N-acetyl-D-glucosamine-beta-(1,3)-galactose, both of which can be sulfated.

Identifier: GO:0042340
Synonyms: keratan sulfate breakdown; keratan sulfate catabolism; keratan sulfate degradation; keratan sulphate catabolic process; keratan sulphate catabolism
Parent terms: is a proteoglycan catabolic process; is a keratan sulfate proteoglycan metabolic process
Aspect: biological process
Evidence codes: IEA electronic annotation

Genes annotated directly (1):
- glb1l.L (galactosidase beta 1 like L homeolog): acts upstream of or within, IEA
